Organism: Homo sapiens
Source: Harmonizome dataset HMDB Metabolites of Enzymes
Set type: metabolite
Association: protein-metabolite associations by manual literature curation
Measurement: association by literature curation

Genes (320):
SEPHS1, PLPP2, DUSP28, DUSP16, PTPN13, ACP5, ATP6V1A, ALDH18A1, PTPN23, INPP5A, PLPP1, NANP, MTHFD1, LCK, INPP4B, PLPPR4, GART, FBP2, PTPRM, ATP6V1B2, MTMR14, PTP4A1, ATP6AP1, EEF1A2, CDC25A,
GFM2, ATP6V1H, PTPRO, PPM1H, PPP6C, CTDP1, PTPN9, ATP11A, SSH1, G6PC3, DUSP14, GFM1, ATP5ME, EFL1, CTPS2, ENOPH1, MTHFD1L, PTP4A2, ATP6V1D, PPP2CA, MTM1, ENTPD5, PTPRG, PTPN3, MDP1,
ATP2B4, OCRL, PTPRA, ATP7B, PTPRN2, DUSP4, PPP3CB, SLC20A2, PTPRT, SYNJ2, PTPN11, OTC, SLC25A3, PTPRJ, PTPRF, ATP9A, PTPDC1, ATP8B1, NT5M, DUSP18, THTPA, MAT2B, INPP5J, ATP5MC1, SUCLG2,
ATP6V1E2, DUSP2, ENTPD2, PTPN6, ACYP2, OPLAH, PLPPR3, ATP5MC3, PTPRS, PTP4A3, INPP5B, CPS1, PAICS, DUSP21, PLPPR2, PPP2R3B, NUDT4, DUSP10, ENTPD1, NANS, ATP1A3, ATP6V1G2, PPP1CA, MTHFD2, ATP11C,
PFKFB1, FPGS, PFKFB3, ATP5PB, NUDT3, PTPRU, DUSP3, SUCLA2, ACACA, INPP4A, PTPN4, NSF, EYA3, BPNT1, ATP8B3, ENTPD6, ATP2B2, PPM1F, PTPRD, DUSP6, MVD, INPP1, SYNJ1, ATP8B2, CDKN3,
DUSP13B, ATP6V1F, DUSP8, PYGB, DUSP19, PTPRZ1, PRUNE1, PSPH, ATP6V1G1, ATP2B1, DUSP1, PTPN12, ATP6V1C2, S1PR1, GMPPB, TPTE, ATP1B2, PTPN18, ENTPD8, PPP3CC, PTPN2, PTPN22, PNKP, ACP6, TPTE2,
PPA1, PYGL, DNM1, PTPRH, SSH2, ATP6V0D1, PPP1R8, PPM1A, PTPN1, NT5C, CTDNEP1, PDXP, INPP5E, PGP, ACP2, PFKFB2, ATP4B, ATP5F1D, ATP6V0E2, RNGTT, MTAP, ACACB, ATP5PD, PPP1CC, PPP4C,
G6PC1, IMPA1, PPP3CA, GLUL, PFKFB4, NT5C1B, GMPPA, ATP7A, ATP2C1, GLB1, ACP4, PPM1B, PPM1J, CDC14B, PPEF1, ACP1, ATP2B3, ATP5PO, SLC20A1, PTPRN, ATP1B3, GAPDHS, ALPI, MAT1A, PTPN5,
ATP5PF, PPM1G, MINPP1, ENTPD4, PHLPP1, ATP5F1C, ATP11B, PDP1, PHOSPHO1, ALPG, PTPN7, ATP1A1, PTPRR, ALPP, MTMR3, CANT1, DNM1L, ATP5F1A, ATP12A, LCT, ATP6V1E1, ATP9B, GSS, ATP5F1E, CAD,
PTPMT1, NT5C1A, CTDSP1, PTPN21, ALPL, DUSP9, ATP1A2, ATP2A3, TTL, PTEN, ATP10A, ACP3, PTPRK, PPP1CB, IMPA2, MTHFS, NT5C3A, PYGM, PTPN14, ATP6V1B1, ADSS2, ATP6V0D2, ATP8B4, ATP10D, INPPL1,
NUDT11, PNPT1, HIBCH, ATP6V1C1, TCIRG1, EYA2, APTX, ATP1B4, CTPS1, ATP5MF, KATNA1, PPA2, PTPRE, PLPP3, DUSP5, EYA1, PCCA, PC, PHOSPHO2, EEF2, DNAJC6, DOLPP1, EPM2A, PPEF2, ACLY,
SEPHS2, GAPDH, G6PC2, PPM1D, ATP6V0C, PHLPP2, MCCC1, ATP6V1G3, PCCB, TUFM, DNM2, INPP5K, PPP2CB, ATP1A4, DUSP7, MTMR4, ATP1B1, PTPRC, ATP8A1, PDP2, GCLC, PPM1M, CDC25B, ACYP1, ATP6V0A2,
MCCC2, SLC17A1, DUSP15, ATP6V0A4, CDC14A, ATP6V0E1, ADSS1, ATP4A, UBLCP1, SLC34A2, PPP5C, PTPRB, EEF1A1, ENTPD3, SUCLG1, FBP1, DUSP12, CDC25C, INPP5D, PPM1E

Set: Phosphate
Salts and esters of phosphoric and oligophosphoric acids and their chalcogen analogues. In inorganic chemistry, the term is also used to describe anionic coordination entities with phosphorus as central atom. (Chemical Entities of Biological Interest Ontology, CHEBI_26020)
Link: http://www.hmdb.ca/metabolites/HMDB01429
